Organism: Dictyostelium discoideum
Source: Gene Ontology annotations
Aspect: molecular function
Evidence codes: IBA biological aspect of ancestor

Genes annotated directly (1):
- DDB_G0284687 (phospholipase D): enables, IBA

GO term: cardiolipin synthase activity
Catalysis of the reaction: phosphatidylglycerol + phosphatidylglycerol = diphosphatidylglycerol (cardiolipin) + glycerol.
Identifier: GO:0008808
Synonyms: diphosphatidylglycerol synthase activity
Parent terms: is a phosphatidyltransferase activity
